Organism: Homo sapiens
Source: miEAA, miRTarBase mature

microRNAs (71):
- hsa-miR-640
- hsa-miR-5580-3p
- hsa-miR-520e-3p
- hsa-miR-512-3p
- hsa-miR-20b-5p
- hsa-miR-6804-3p
- hsa-miR-520g-3p
- hsa-miR-520c-3p
- hsa-miR-502-3p
- hsa-miR-567
- hsa-miR-186-3p
- hsa-miR-6504-3p
- hsa-miR-6778-3p
- hsa-miR-495-5p
- hsa-miR-4731-5p
- hsa-miR-6506-5p
- hsa-miR-20a-5p
- hsa-miR-4438
- hsa-miR-937-5p
- hsa-miR-526b-3p
- hsa-miR-500a-3p
- hsa-miR-6806-5p
- hsa-miR-223-5p
- hsa-miR-5089-5p
- hsa-miR-511-3p
- hsa-miR-192-5p
- hsa-miR-6823-3p
- hsa-miR-455-3p
- hsa-miR-6867-5p
- hsa-miR-519d-3p
- hsa-miR-17-5p
- hsa-miR-5589-5p
- hsa-miR-4695-5p
- hsa-miR-6760-3p
- hsa-miR-135b-3p
- hsa-miR-6764-5p
- hsa-miR-3924
- hsa-miR-302c-3p
- hsa-miR-2114-3p
- hsa-miR-6516-5p
- hsa-miR-520a-3p
- hsa-miR-93-5p
- hsa-miR-665
- hsa-miR-302a-3p
- hsa-miR-1915-3p
- hsa-miR-302b-3p
- hsa-miR-215-5p
- hsa-miR-520b-3p
- hsa-miR-373-3p
- hsa-miR-4478
- hsa-miR-508-3p
- hsa-miR-4537
- hsa-miR-619-5p
- hsa-miR-302d-3p
- hsa-miR-5702
- hsa-miR-6840-3p
- hsa-miR-1208
- hsa-miR-372-3p
- hsa-miR-150-5p
- hsa-miR-7151-3p
- hsa-miR-501-3p
- hsa-miR-3929
- hsa-miR-520h
- hsa-miR-4726-3p
- hsa-miR-106b-5p
- hsa-miR-6499-3p
- hsa-miR-297
- hsa-miR-520d-3p
- hsa-miR-106a-5p
- hsa-miR-8077
- hsa-miR-302e

microRNA set: EFCAB11
